# mitochondrial translational elongation

Organism: Homo sapiens
Source: Gene Ontology annotations
Aspect: biological process
Evidence codes: IBA biological aspect of ancestor; IDA direct assay; IEA electronic annotation; IMP mutant phenotype; TAS traceable author statement

The successive addition of amino acid residues to a nascent polypeptide chain during protein biosynthesis in a mitochondrion.

Genes annotated directly (4):
- GFM1 (G elongation factor mitochondrial 1): involved in, IDA PMID:19716793; IBA; IEA
- MRPL44 (mitochondrial ribosomal protein L44): involved in, IMP PMID:23315540; IBA
- TSFM (Ts translation elongation factor, mitochondrial): involved in, IDA PMID:27677415; TAS PMID:7615523; IBA
- TUFM (Tu translation elongation factor, mitochondrial): involved in, IBA

Shown not to apply (1):
- GFM2 (GTP dependent ribosome recycling factor mitochondrial GFM2): involved in, IDA PMID:19716793

Further genes annotated to more specific terms (3):
- MTRES1 (mitochondrial transcription rescue factor 1)
- MTRFR (mitochondrial translation release factor in rescue)
- MRPL58 (mitochondrial ribosomal protein L58)

Identifier: GO:0070125
Synonyms: mitochondrial translation elongation
Parent terms: is a translational elongation; part of mitochondrial translation
Child terms with annotated genes: rescue of stalled mitochondrial ribosome (3)
